Compounds and their targets, Probes & Drugs
Organism: Homo sapiens
Each line gives the genes, then the name.

PTGDR2 (cellular pActivity 7.05) -> CRTh2 antagonist 1
PTGDR2 (cellular pActivity 7.19) -> PD228975
PTGDR2 (cellular pActivity 7.47) -> PD243357
PTGDR2 (modulator, antagonist; biochemical pActivity 7.59; drug target) -> ARRY-502
PTGDS (biochemical pActivity 6.7); PTGS1 (inhibitor; drug target); PTGS2 (inhibitor; drug target) -> CLOMETACIN
PTGDS (biochemical pActivity 8.21) -> S-5751
PTGDS (biochemical pActivity 9.47); TBXAS1 (biochemical pActivity 9.17) -> S 145
PTGDS (inhibitor; biochemical pActivity 4.12) -> AT-56
PTGDS (inhibitor; drug target); PTGS1 (inhibitor); PTGS2 (inhibitor) -> ANTRAFENINE
PTGER1 (agonist) -> ECRAPROST
PTGER1 (agonist; biochemical pActivity 6.8) -> ONO-DI-004
PTGER1 (antagonist; biochemical pActivity 5.9) -> SC-51089
PTGER1 (antagonist; biochemical pActivity 8.0); PTGER3 (agonist, antagonist; biochemical pActivity 6.74) -> ONO-8713
PTGER1 (antagonist; biochemical pActivity 8.03; cellular pActivity 8.03) -> ONO-8130
PTGER1 (antagonist; biochemical pActivity 8.16; cellular pActivity 8.16; drug target) -> ONO-8539
PTGER1 (antagonist; biochemical pActivity 8.44); TBXA2R (biochemical pActivity 6.66) -> MF266-1
PTGER1 (biochemical pActivity 4.52); PTGFR (biochemical pActivity 7.07; cellular pActivity 8.07) -> PD021103
PTGER1 (biochemical pActivity 8.2) -> PD119205
PTGER1 (cellular pActivity 5.38); PTGER3 (cellular pActivity 5.24); PTGER2 (cellular pActivity 8.0) -> PD133074
PTGER1 (cellular pActivity 5.87) -> PD218527
PTGER1 (cellular pActivity 6.23) -> PD218833
PTGER1 (cellular pActivity 7.01); PTGER3 (cellular pActivity 5.85); PTGER2 (cellular pActivity 8.85) -> PD133072
PTGER1 (cellular pActivity 9.6) -> EP1-antagonist-1
PTGER2 -> PD133054
PTGER2 -> PD133056
PTGER2 -> PD133058
PTGER2 -> PD133060
PTGER2 -> PD133062
PTGER2 -> PD133064
PTGER2 -> PD133066
PTGER2 -> PD133068
PTGER2 -> PD133070
PTGER2 (agonist); PTGER1 (agonist); PTGER3 (agonist) -> LIMAPROST
PTGER2 (agonist; biochemical pActivity 5.7); PTGER4 (agonist; biochemical pActivity 7.73); PTGER3 (agonist; biochemical pActivity 5.92) -> ONO-AE1-329
PTGER2 (agonist; biochemical pActivity 5.9); PTGER4 (agonist; biochemical pActivity 7.5) -> PD020581
PTGER2 (agonist; biochemical pActivity 6.0); PTGER3 (biochemical pActivity 7.09) -> AH13205
PTGER2 (agonist; biochemical pActivity 7.34; cellular pActivity 7.34; drug target) -> TAPRENEPAG ISOPROPYL
PTGER2 (agonist; biochemical pActivity 7.8; cellular pActivity 7.78; drug target); PTGER4 (antagonist; biochemical pActivity 8.6) -> EVATANEPAG
PTGER2 (agonist; biochemical pActivity 8.0) -> TAPRENEPAG
PTGER2 (agonist; biochemical pActivity 8.3) -> PGN-9856
